Disease: Charcot-Marie-Tooth disease intermediate type
Species: Drosophila melanogaster
Database: Alliance of Genome Resources disease annotations
Description: A Charcot-Marie-Tooth disease characterized by motor conduction velocities above and below 38 m/s.
Identifier: DOID:0050543
Synonyms: Charcot-Marie-Tooth, intermediate
Parent terms: is a Charcot-Marie-Tooth disease
Child terms with annotated genes: Charcot-Marie-Tooth disease dominant intermediate B (2); Charcot-Marie-Tooth disease recessive intermediate C (1); Charcot-Marie-Tooth disease dominant intermediate C (2); Charcot-Marie-Tooth disease recessive intermediate A (1); Charcot-Marie-Tooth disease dominant intermediate A (1); Charcot-Marie-Tooth disease recessive intermediate D (3); Charcot-Marie-Tooth disease recessive intermediate B (1); Charcot-Marie-Tooth disease dominant intermediate E (1); Charcot-Marie-Tooth disease dominant intermediate F (1)
Evidence codes: IEA electronic annotation

Associated genes (1):
- CG5435 (uncharacterized protein): implicated via orthology, IEA based on Cfap276 (Mmu)

Further genes annotated to more specific terms (13):
Gbeta13F, COX6AL, GAL4, form3, TyrRS, CG42674, shi, LysRS, Gdap1, garz, Drp1, levy, COX6AL2
